positive regulation of leukocyte adhesion to arterial endothelial cell
Bos taurus, Gene Ontology annotations

Any process that activates or increases the frequency, rate or extent of leukocyte adhesion to arterial endothelial cell.

Identifier: GO:1904999
Synonyms: up regulation of leukocyte adhesion to arterial endothelial cell; up-regulation of leukocyte adhesion to arterial endothelial cell; upregulation of leukocyte adhesion to arterial endothelial cell
Parent terms: is a positive regulation of leukocyte adhesion to vascular endothelial cell; is a regulation of leukocyte adhesion to arterial endothelial cell
Regulates: positively regulates leukocyte adhesion to arterial endothelial cell
Aspect: biological process
Evidence codes: IEA electronic annotation

Genes annotated directly (3):
- EFNB2 (ephrin B2): involved in, IEA
- ALOX5 (arachidonate 5-lipoxygenase): involved in, IEA
- EPHA4 (EPH receptor A4): involved in, IEA
